microRNA set: Dcun1d1
Species: Mus musculus
Database: miEAA, miRTarBase mature

microRNAs (7):
mmu-miR-3065-5p, mmu-miR-3964, mmu-miR-466i-3p, mmu-miR-5101, mmu-miR-543-3p, mmu-miR-743a-3p, mmu-miR-743b-3p
